GO term: negative regulation of cell population proliferation
Species: Gallus gallus
Database: Gene Ontology annotations
Description: Any process that stops, prevents or reduces the rate or extent of cell proliferation.
Identifier: GO:0008285
Synonyms: down regulation of cell proliferation; down-regulation of cell proliferation; downregulation of cell proliferation
Parent terms: is a regulation of cell population proliferation; is a negative regulation of cellular process
Regulates: negatively regulates cell population proliferation
Child terms with annotated genes: negative regulation of skeletal muscle cell proliferation (4); negative regulation of osteoblast proliferation (6); negative regulation of fibroblast proliferation (11); negative regulation of smooth muscle cell proliferation (19); negative regulation of epithelial cell proliferation (39); negative regulation of cardiac muscle cell proliferation (3); negative regulation of cell proliferation involved in contact inhibition (2); negative regulation of glial cell proliferation (3); negative regulation of fat cell proliferation (2); negative regulation of leukocyte proliferation (24); negative regulation of mesenchymal cell proliferation (2); negative regulation of chorionic trophoblast cell proliferation (1); negative regulation of cell proliferation involved in kidney development (3); negative regulation of chondrocyte proliferation (3); negative regulation of cell proliferation involved in heart morphogenesis (3); negative regulation of neural precursor cell proliferation (6); negative regulation of stem cell proliferation (2); negative regulation of myoblast proliferation (1)
Aspect: biological process
Evidence codes: IBA biological aspect of ancestor; IDA direct assay; IEA electronic annotation; IMP mutant phenotype; ISA sequence alignment; ISS sequence or structural similarity

Genes annotated directly (9):
- NPM1 (nucleophosmin): involved in, ISS
- GATA3 (GATA binding protein 3): involved in, ISS
- BTG1 (BTG anti-proliferation factor 1): involved in, ISS; IBA
- FGFRL1 (fibroblast growth factor receptor-like 1): involved in, IDA PMID:12813049
- TGFB2 (transforming growth factor beta 2): involved in, ISS; IEA; ISA PMID:10401723
- CNOT7 (CCR4-NOT transcription complex subunit 7): involved in, ISS; IEA
- FTH1 (ferritin heavy chain 1): involved in, ISS
- WNT11 (Wnt family member 11): involved in, IMP (occurs in maxillary process mesenchyme) PMID:25008326
- BCL6 (BCL6 transcription repressor): involved in, ISS PMID:15507530

Genes annotated directly: involved in, IEA; ISS (10):
CDC73, INHBA, ITGA1, MYOG, NTRK1, P3H2, PDS5B, SMYD2, TBX5, TGFB3

Genes annotated directly: involved in, IEA (109):
- A0A8V0XG24
- A0A8V0XYT6
- A0A8V0YDX6
- A0A8V0YYW8
- A0A8V0ZBQ3
- ABI3BP (ABI family member 3 binding protein)
- ADARB1 (adenosine deaminase, RNA specific B1)
- ADGRG1 (adhesion G protein-coupled receptor G1)
- ADORA3 (adenosine A3 receptor)
- ALDH1A2 (aldehyde dehydrogenase 1 family member A2)
- APC (APC, WNT signaling pathway regulator)
- APP (amyloid beta precursor protein)
- AR (androgen receptor)
- ATG101 (autophagy related 101)
- BMP5 (bone morphogenetic protein 5)
- BMP7 (bone morphogenetic protein 7)
- BMPR2 (bone morphogenetic protein receptor type 2)
- CBFA2T3 (CBFA2/RUNX1 translocation partner 3)
- CDKN1B (cyclin dependent kinase inhibitor 1B)
- CEBPA (CCAAT/enhancer binding protein alpha)
- CHD5 (chromodomain helicase DNA binding protein 5)
- CIB1 (calcium and integrin binding family member 1)
- CLDN19 (claudin 19)
- COPS8 (COP9 signalosome subunit 8)
- CSF1R (colony stimulating factor 1 receptor)
- CTCF (CCCTC-binding factor)
- CTNNB1 (catenin beta 1)
- CTNNBIP1 (catenin beta interacting protein 1)
- CYP1B1 (cytochrome P450 family 1 subfamily B member 1)
- DAB2IP (DAB2 interacting protein)
- DFNA5 (DFNA5, deafness associated tumor suppressor)
- DIS3L2 (DIS3 like 3'-5' exoribonuclease 2)
- DLC1 (DLC1 Rho GTPase activating protein)
- DLEC1 (deleted in lung and esophageal cancer 1)
- DLL1 (delta like canonical Notch ligand 1)
- DLL4 (delta like canonical Notch ligand 4)
- DNAJA3 (DnaJ heat shock protein family (Hsp40) member A3)
- DNAJB2 (DnaJ heat shock protein family (Hsp40) member B2)
- DUSP1 (dual specificity phosphatase 1)
- EEF1E1 (eukaryotic translation elongation factor 1 epsilon 1)
- EIF2AK1 (eukaryotic translation initiation factor 2 alpha kinase 1)
- ENPP7 (ectonucleotide pyrophosphatase/phosphodiesterase 7)
- ERBB4 (erb-b2 receptor tyrosine kinase 4)
- EREG (epiregulin)
- ETV3 (ETS variant 3)
- F1NKG5
- FAM129B (family with sequence similarity 129 member B)
- FAM46B (family with sequence similarity 46 member B)
- FEZF1 (FEZ family zinc finger 1)
- FEZF2 (FEZ family zinc finger 2)
- FKTN (fukutin)
- FOXO4 (forkhead box O4)
- FRZB (frizzled related protein)
- GPLD1 (glycosylphosphatidylinositol specific phospholipase D1)
- HNF4A (hepatocyte nuclear factor 4 alpha)
- HRAS (HRas proto-oncogene, GTPase)
- IL10 (interleukin 10)
- ING4 (inhibitor of growth family member 4)
- IRF6 (interferon regulatory factor 6)
- ITGB1BP1 (integrin subunit beta 1 binding protein 1)
- KAT2B (lysine acetyltransferase 2B)
- MAP2K1 (mitogen-activated protein kinase kinase 1)
- MMRN2 (multimerin 2)
- MYOCD (myocardin)
- NDRG1 (N-myc downstream regulated 1)
- NEURL1 (neuralized E3 ubiquitin protein ligase 1)
- NOS3 (nitric oxide synthase 3)
- NOTCH1 (notch 1)
- NUP62CL (nucleoporin 62 C-terminal like)
- P3H3 (prolyl 3-hydroxylase 3)
- PODN (podocan)
- PROX1 (prospero homeobox 1)
- PTEN (phosphatase and tensin homolog)
- PTK2B (protein tyrosine kinase 2 beta)
- PTPN14 (protein tyrosine phosphatase non-receptor type 14)
- PTPN2 (protein tyrosine phosphatase non-receptor type 2)
- PTPRK (protein tyrosine phosphatase, receptor type K)
- PTPRU (protein tyrosine phosphatase, receptor type U)
- RAF1 (Raf-1 proto-oncogene, serine/threonine kinase)
- RAPGEF2 (Rap guanine nucleotide exchange factor 2)
- RB1CC1 (RB1 inducible coiled-coil 1)
- RGCC (regulator of cell cycle)
- RNF139 (ring finger protein 139)
- RPS6KA2 (ribosomal protein S6 kinase A2)
- SCIN (scinderin)
- SFRP1 (secreted frizzled related protein 1)
- SFRP2 (secreted frizzled related protein 2)
- SFRP4 (secreted frizzled related protein 4)
- SFRP5 (secreted frizzled related protein 5)
- SH2B3 (SH2B adaptor protein 3)
- SLC9A3R1 (SLC9A3 regulator 1)
- SMAD6 (SMAD family member 6)
- SMARCA2 (SWI/SNF related, matrix associated, actin dependent regulator of chromatin, subfamily a, member 2)
- SOD2 (superoxide dismutase 2, mitochondrial)
- STK11 (serine/threonine kinase 11)
- STRN (striatin)
- TES (testin LIM domain protein)
- TFAP4 (transcription factor AP-4)
- THBS1 (thrombospondin 1)
- TP53INP1 (tumor protein p53 inducible nuclear protein 1)
- ULK1 (unc-51 like autophagy activating kinase 1)
- VDR (vitamin D (1,25- dihydroxyvitamin D3) receptor)
- WWC1 (WW and C2 domain containing 1)
- WWC2 (WW and C2 domain containing 2)
- WWC3 (WWC family member 3)
- ZBTB17 (zinc finger and BTB domain containing 17)
- ZBTB49 (zinc finger and BTB domain containing 49)
- ZBTB7C (zinc finger and BTB domain containing 7C)
- ZNF503 (zinc finger protein 503)

Genes annotated directly: involved in, IBA (4):
BTG2L, CDKN2B, NF2L, SAV1

Genes annotated directly: involved in, IBA; IEA (4):
- A0A8V1AFM6
- MINAR1 (membrane integral NOTCH2 associated receptor 1)
- NF2 (neurofibromin 2)
- WT1 (Wilms tumor 1)

Further genes annotated to more specific terms (95):
- A0A8V0XYB6
- A0A8V0YZH6
- A0A8V0ZCF9
- ACVR1C (activin A receptor type 1C)
- ADIPOQ (adiponectin, C1Q and collagen domain containing)
- APPL2 (adaptor protein, phosphotyrosine interacting with PH domain and leucine zipper 2)
- AQP11 (aquaporin 11)
- ARG2 (arginase 2)
- ATM (ATM serine/threonine kinase)
- ATOH8 (atonal bHLH transcription factor 8)
- B2M (beta-2-microglobulin)
- B4GALT7 (beta-1,4-galactosyltransferase 7)
- BMP2 (bone morphogenetic protein 2)
- BMP4 (bone morphogenetic protein 4)
- BMPR1B (bone morphogenetic protein receptor type 1B)
- CASK (calcium/calmodulin dependent serine protein kinase)
- CAV1 (caveolin 1)
- CAV2 (caveolin 2)
- CCN3 (cellular communication network factor 3)
- CDK6 (cyclin dependent kinase 6)
- CEBPB (CCAAT/enhancer binding protein beta)
- CNTF (ciliary neurotrophic factor)
- CNTFR (ciliary neurotrophic factor receptor)
- CRTAM (cytotoxic and regulatory T-cell molecule)
- DLG5 (discs large MAGUK scaffold protein 5)
- DUSP10 (dual specificity phosphatase 10)
- E2F1 (E2F transcription factor 1)
- E2F3 (E2F transcription factor 3)
- EIF2AK2 (eukaryotic translation initiation factor 2 alpha kinase 2)
- ENPP3 (ectonucleotide pyrophosphatase/phosphodiesterase 3)
- EPHB1 (EPH receptor B1)
- FAP (fibroblast activation protein alpha)
- FERMT1 (fermitin family member 1)
- FGFR2 (fibroblast growth factor receptor 2)
- FLCN (folliculin)
- FLT1 (fms related receptor tyrosine kinase 1)
- FOXJ1 (forkhead box J1)
- GATA6 (GATA binding protein 6)
- GDF5 (growth differentiation factor 5)
- GDPD2 (glycerophosphodiester phosphodiesterase domain containing 2)
- GHRL (ghrelin/obestatin prepropeptide)
- GLMN (glomulin, FKBP associated protein)
- GPC1 (glypican 1)
- GPER1 (G protein-coupled estrogen receptor 1)
- GPNMB (glycoprotein nmb)
- GREM1 (gremlin 1, DAN family BMP antagonist)
- HES1 (hes family bHLH transcription factor 1)
- HMOX1 (heme oxygenase 1)
- IGFBP5 (insulin like growth factor binding protein 5)
- IHH (indian hedgehog)
- IL12A (interleukin 12A)
- IL12B (interleukin 12B)
- IL8L2 (interleukin 8 like 2)
- INFG (interferon gamma)
- KDF1 (keratinocyte differentiation factor 1)
- KDM2B (lysine demethylase 2B)
- KLF9 (Kruppel like factor 9)
- KRIT1 (KRIT1, ankyrin repeat containing)
- LAPTM5 (lysosomal protein transmembrane 5)
- LECT1 (leukocyte cell derived chemotaxin 1)
- LOC121109863 (microtubule-actin cross-linking factor 1-like)
- MED1 (mediator complex subunit 1)
- MEF2C (myocyte enhancer factor 2C)
- MN1 (MN1 proto-oncogene, transcriptional regulator)
- MSTN (myostatin)
- MYC (v-myc avian myelocytomatosis viral oncogene homolog)
- NELL1 (neural EGFL like 1)
- NF1 (neurofibromin 1)
- NFIB (nuclear factor I B)
- NGFR (nerve growth factor receptor)
- NOG (noggin)
- PAK1 (p21 (RAC1) activated kinase 1)
- PAWR (pro-apoptotic WT1 regulator)
- PDCD10 (programmed cell death 10)
- PDCD4 (programmed cell death 4)
- PRKAR1A (protein kinase cAMP-dependent type I regulatory subunit alpha)
- RC3H1 (ring finger and CCCH-type domains 1)
- RUNX3 (runt related transcription factor 3)
- SCRIB (scribble planar cell polarity protein)
- SDC4 (syndecan 4)
- SOX11 (SRY-box 11)
- STAT1 (signal transducer and activator of transcription 1)
- SULF1 (sulfatase 1)
- TBX3 (T-box transcription factor 3)
- TMEM131L (transmembrane 131 like)
- TNFAIP3 (TNF alpha induced protein 3)
- TNFRSF13B (TNF receptor superfamily member 13B)
- TNFRSF21 (TNF receptor superfamily member 21)
- TNMD (tenomodulin)
- TRIB1 (tribbles pseudokinase 1)
- TRIM32 (tripartite motif containing 32)
- VASH1 (vasohibin 1)
- VGLL4 (vestigial like family member 4)
- VTCN1 (V-set domain containing T cell activation inhibitor 1)
- ZBTB7B (zinc finger and BTB domain containing 7B)
